boss receptor activity
Drosophila melanogaster, Gene Ontology annotations

Combining with a protein bride of sevenless (boss) and transmitting the signal from one side of the membrane to the other to initiate a change in cell activity by catalysis of the reaction: ATP + a protein-L-tyrosine = ADP + a protein-L-tyrosine phosphate.

Identifier: GO:0008288
Parent terms: is a transmembrane receptor protein tyrosine kinase activity
Aspect: molecular function
Evidence codes: IDA direct assay

Genes annotated directly (1):
- sev (sevenless): enables, IDA (has input boss; part of sevenless signaling pathway) PMID:7680109; IDA PMID:9472002
